TOR signaling (GO:0031929)
Rattus norvegicus, miEAA, GO Annotations indirect mature

microRNAs (2):
rno-miR-206-3p, rno-miR-433-3p
